Relations of Homo sapiens A1BG in MSigDB transcription factor motif sets, through Pathway Commons

A1BG has its expression controlled by CUX1; FOXA1; PBX1; STAT5B.